# hydrolase activity acting on acid anhydrides

Organism: Mus musculus
Source: miEAA, miRPathDB GO Molecular function mature

microRNAs (2):
mmu-miR-3093-5p, mmu-miR-710
